Organism: Mus musculus
Source: MSigDB 2026.2.Mm, Mammalian Phenotype Ontology

Members (21):
Psap, Lpin1, Adcy8, Fshr, Pde10a, Cd38, Gpd1, Abhd16a, Atox1, Gnas, Kmo, Atp7a, Tpi1, Gch1, Otc, Ccs, Dsel, Dhcr7, Pisd, Hprt1, Galc

Set: MP_DECREASED_BRAIN_ENZYME_COENZYME_ACTIVITY
reduced ability of any enzyme or their cofactors, to act as catalysts to induce chemical changes in other substances in the brain
Exact source: MP:0014962
